Organism: Mus musculus
Source: miEAA, NPInter precursor

microRNAs (1):
- mmu-mir-455

microRNA set: NONMMUG019750
